GO term: malonyl-CoA biosynthetic process
Species: Dictyostelium discoideum
Database: Gene Ontology annotations
Description: The chemical reactions and pathways resulting in the formation of malonyl-CoA, the S-malonyl derivative of coenzyme A.
Identifier: GO:2001295
Synonyms: malonyl-CoA anabolism; malonyl-CoA biosynthesis; malonyl-CoA formation; malonyl-CoA synthesis
Parent terms: is a acyl-CoA biosynthetic process; is a malonyl-CoA metabolic process
Aspect: biological process
Evidence codes: IEA electronic annotation

Genes annotated directly (1):
- accA (acetyl-CoA carboxylase): involved in, IEA
